Organism: Homo sapiens
Source: DIANA-TarBase v9

Targets supported by HITS-CLIP (278):
ABTB1, ACP1, ACTN1, ACTN2, ACTN4, ACTR8, ADAM10, ADAM11, ADAM23, ADAMTS9, ADCY2, ADGRB3, AGO1, ANKS1B, AP1B1, APBA2, APEX1, ARCN1, ARHGEF10L, ARID1B, ARRDC3, ASH1L, ATAD2, ATF6, ATG4B,
ATM, ATP2A2, ATP2B4, ATP8A1, ATP8B2, ATRN, ATRNL1, BBX, BCL6, BLTP1, BLTP2, BORCS8-MEF2B, BRWD3, CA10, CAMK2B, CAMK2G, CAMSAP2, CCDC85A, CD83, CDC42BPB, CDK14, CHD2, CIT, CNOT9, CNTNAP1,
CNTNAP5, COX11, COX15, CPLANE1, CSMD1, CSNK2A3, CTNNB1, CTSA, CUL2, DAG1, DCP1A, DCTN1, DCTN4, DDB1, DDOST, DDX3Y, DENND5A, DHPS, DHX9, DICER1, DISP2, DLL4, DMXL2, DNAI4, DNM1L,
DOCK8, DOCK9, DPYSL5, DST, DTNA, DYNC1H1, EIF3H, ENSG00000198211, ENSG00000279073, ENSG00000285589, ENSG00000285932, EPB41L2, FAM193A, FBN1, FBXL19, FBXO44, FDFT1, FERMT1, FLII, FN1, FUBP3, FYRD1, GAB1, GALNT16, GFPT1,
GFRA2, GJA1, GLE1, GNA11, GNAI2, GNAO1, GNAS, GOLPH3L, GRM1, HCFC1, HECA, HERC1, HIF1A, HIPK3, HIVEP2, HNRNPAB, IDH3B, IGHMBP2, IKBIP, INPP4A, IQCJ-SCHIP1, ITGB4, ITPR1, ITPRID2, JMY,
KALRN, KAT6A, KBTBD7, KDM3A, KIF3C, KLHL22, KMT2D, LAMC1, LANCL3, LAPTM4B, LARGE1, LDB3, LEMD3, LNPK, LRIG2, LRRC28, LRRN3, MACF1, MADD, MAP4, MAP6, MAPK14, MAPK6, MATR3, MCM3,
MFGE8, MICOS10-NBL1, MKNK2, MRPL1, MTPN, MYZAP, NAA25, NAPEPLD, NBL1, NCBP3, NCKIPSD, NCOA1, NCOA4, NCS1, NDRG4, NEO1, NFATC3, NFYB, NONO, NOS1, NPDC1, NRXN3, NTNG2, NYAP1, ORC2,
P3R3URF-PIK3R3, PCDH17, PCDHAC2, PCDHGA4, PDS5B, PER2, PHKB, PHTF2, PI4KA, PIGK, PIGT, PIK3R3, PITPNB, PKP2, POLR2E, PPP6R3, PPTC7, PRDM8, PRPF8, PSENEN, PTPN13, PTPRM, PTPRT, PTPRZ1, QRICH1,
RAB3GAP1, RAB3GAP2, RAE1, RALGAPB, RANBP9, RAPGEF4, RASGRF2, RBM5, RCN2, RECQL, RELCH, RIMS1, RNF19B, RPRD2, RRP12, RUBCN, RUNX1T1, SCHIP1, SDK2, SEC24B, SEPT5-GP1BB, SEPTIN5, SERPINI1, SF3B3, SFXN3,
SH2D3C, SH3GLB1, SHOC2, SLC29A1, SLC30A1, SORCS1, SPTBN1, SRRM2, SRSF1, SS18L1, SSU72, ST6GALNAC3, STAT1, SYNE1, TAOK1, TAOK2, TBC1D4, TBC1D7, TCF7L2, TIMM44, TIMP3, TM6SF1, TM9SF4, TMEM14C, TMEM184B,
TMX2, TOMM40, TOPBP1, TRAPPC11, TTN, TUBGCP6, TUT4, UBA1, UBE3C, UNC119, UPF1, UQCC1, USF2, USP21, USP28, USP47, VCAN, VPS13B, VPS29, VPS45, VRK2, WDR7, WNK1, ZBED8, ZC3H3,
ZDHHC17, ZFHX3, ZNF654

microRNA: hsa-miR-133a-5p
